Organism: Homo sapiens
Source: Rat Genome Database disease ontology annotations
Evidence codes: IAGP association of genotype and phenotype

Genes annotated directly (1):
- LMAN2L (lectin, mannose binding 2 like): IAGP from ClinVar; IAGP from OMIM; IAGP from ClinVar PMID:25741868

Disease: autosomal recessive intellectual developmental disorder 52
An autosomal recessive intellectual developmental disorder that has material basis in homozygous mutation in the LMAN2L gene on chromosome 2q11.
Identifier: DOID:0081215
Synonyms: intellectual disability, autosomal recessive 52; mental retardation, autosomal recessive 52; MRT52
Parent terms: is a autosomal recessive intellectual developmental disorder
